CMG Complex (GO:0071162)
Homo sapiens, Enrichr library GO Cellular Component 2026

Set type: genes annotated to a Gene Ontology cellular component
Resource: http://www.geneontology.org/

Genes (10):
- GINS1 (GINS complex subunit 1)
- GINS2 (GINS complex subunit 2)
- GINS3 (GINS complex subunit 3)
- GINS4 (GINS complex subunit 4)
- MCM2 (minichromosome maintenance complex component 2)
- MCM3 (minichromosome maintenance complex component 3)
- MCM4 (minichromosome maintenance complex component 4)
- MCM5 (minichromosome maintenance complex component 5)
- MCM6 (minichromosome maintenance complex component 6)
- MCM7 (minichromosome maintenance complex component 7)
